# GCIY

Organism: Homo sapiens
Source: Harmonizome dataset DepMap CRISPR Gene Dependency
Set type: cell line
Association: gene-cell line associations by sensitivity of cell line to gene knockdown
Measurement: relative cell proliferation

cell line derived from Gastric Carcinoma Tumour (Cell Model Passports, SIDM00274)

Genes (539):
SLC2A2, EIF4E1B, ZNF530, NR2F2, ZNF618, OR2A2, EPB41L2, TUB, DHRS7B, GTPBP3, TMEM41A, KAZN, ENTPD1, SEC14L5, DBN1, ZNF319, TSPAN17, TMEM184A, ZSCAN32, CNOT10, SLC25A32, SERGEF, C2CD2, RHNO1, RNF133,
NBN, DUOXA1, SIDT2, MEGF6, CTRC, TXN2, MCM9, PHRF1, CDH3, PUSL1, STAU1, VAMP8, ADIPOR2, HMMR, KCNK17, TMEM278, SAPCD1, RNF14, IQCN, RAX, H4C6, LIPF, SYCP2L, KCNS1, ACP4,
MIEF1, TRAF3, ZNF324, CREG1, FLVCR1, RASIP1, MDC1, LY9, GPBP1L1, CCDC167, ALAS1, TMEM82, FAM131C, ALAD, CHRNA10, PET100, KMT2E, TMEM217, MERTK, SHISA3, MEAK7, HSF2BP, PHOSPHO1, DCHS1, PRMT7,
SNRK, TPK1, BPI, STARD3NL, GLO1, CCDC142, HSPA2, SUCLG1, AGMAT, OR6B1, GALNT13, SPR, PRRC2C, LRRC27, TFDP2, ACSL4, CCNE1, RBFA, KCNK15, ZFP91, TTC36, SHISA2, PEX10, ZNF76, TAFA1,
GYS1, MTERF4, UCP2, NT5DC1, PPL, HMBS, NINJ2, CD151, ARHGAP29, PGRMC1, JPH4, SULT2B1, GTPBP10, PTCRA, RGS20, ZNF37A, PORCN, PDSS2, DHX29, NOD1, EXO1, DLGAP5, TOMM6, AOC3, CORO7,
PARD3, FOXRED1, ZNF616, OSBPL2, MTERF3, BGN, ATPAF2, RMND1, CER1, DNAJC2, NAA38, TMEM81, PARD6B, TAF3, RIF1, TIAM2, TFAP2A, MARCHF6, HSBP1, EGR1, BOD1, FLT3LG, PLOD1, TNFAIP2, CFAP61,
GPSM2, TSC22D1, MTAP, MRM3, SRARP, ATP2B1, PRKCZ, SHANK1, ZNF597, ACOX1, OR10G4, FH, CYTL1, TRH, ZSCAN20, C5, BLMH, PIGC, UROS, TAS2R7, PROB1, RAD51B, MTERF1, TMEM270, ATP5MJ,
PNCK, CASP9, MPV17L2, UBXN11, UBE2V2, ECSIT, PPCDC, CDIP1, PRKCI, GGA2, TXLNA, COQ5, METTL2A, ANAPC7, BRD7, E2F2, MRPL52, PPARGC1B, RIDA, SCO2, LOXL1, RHEX, SPMIP6, GPR75, RBPJL,
LIN28B, LRRC43, RHBDF1, LPCAT3, ACAD9, MTF2, DBX2, COQ7, OR4F6, ATP2C1, GMEB1, FRY, LRRC8A, REN, PAG1, ZNF615, KCNQ1, PCDHB1, ZW10, HNF1B, GRSF1, GARIN5A, MAPRE1, TRPV2, CPA4,
SPINK14, SPX, NDUFB5, PRRT1, AIMP2, INIP, GLYR1, SYNC, ETAA1, HMOX2, FDX1, TAX1BP3, CPEB3, MBIP, COX18, ZDHHC17, TRMU, TMEM94, NUP188, CCL5, RSBN1, NLRP6, BOD1L2, OR1Q1, COL5A3,
OR5T2, PRSS27, GH2, GPR179, KCNJ9, FREM3, EMC6, UIMC1, TTC14, NDUFB2, SIGLECL1, GFM2, NDUFA9, SRRD, NARS2, ZBTB44, SUV39H2, PLPPR3, FBXO11, DMRTA1, ANO9, SPATA24, CCDC51, VPS9D1, BOK,
NTSR1, MRPL30, OR8B2, PAXIP1, CIP2A, ENSA, CENPO, HMGN4, TEX19, SACK1D, MTFMT, TP53BP2, GAGE12H, RNASEH2A, PRKD2, NDUFA10, PET117, LRRC1, TTC9, EMSY, COMMD1, PSG9, MRPS18C, CHD2, IBA57,
DNAJC16, CDK13, KPNA2, SP1, COX15, CENPX, FAT2, HOXA1, FICD, GPRIN1, AKAP6, APRT, NDUFV2, SLC25A51, ACHE, MAP6D1, HEATR9, FASTKD5, ACBD5, RILPL1, TMEM242, ACTA2, UGP2, TRIM29, MTG1,
H3C1, GOLGA4, TMOD2, ZNF562, TREML4, POLG2, SPATA21, EPG5, NDUFAF4, STT3B, CENPU, TFEC, LGALS7, TBX1, PRPF40B, CCDC93, STOML1, DDX28, CALML6, DPM1, DSCC1, COQ3, MRPS17, TRIM46, TWSG1,
ELK4, OR2B2, ZDHHC19, LYRM2, LCN10, NDUFC1, WAPL, PDE12, MNT, OMA1, FAM78B, STAU2, ARL6IP1, DUSP2, CTNNA1, TOP1MT, OR51V1, MCM8, GLI4, OR8A1, SFR1, SDHA, PLCH2, PGAP1, COA6,
POLG, UAP1, PDSS1, ATF7, PGM3, MICAL3, C17orf67, PUS1, COX14, AACS, POLE4, COX16, ESRRA, PGAP6, GOLGA7, AURKAIP1, NUP37, MLLT6, TBC1D30, TMEM231, XPO6, BLM, NKAPD1, MIPEP, KIF20B,
RHPN1, CNOT7, TRAF5, E2F3, RNASEH2C, API5, RND2, SLC22A1, MAD1L1, SPCS1, NDUFB11, NUDT2, INTS13, PIGO, NDUFS7, ZMYM5, CYP2W1, PBRM1, PANK4, DCTN1, FBXL18, TRUB2, CLUH, MRPS9, LEAP2,
DLD, COX10, GP9, HOXA3, TNFRSF8, XCL2, MRPL2, HIGD1B, NPAS2, RETREG3, RPL41, MTO1, SANBR, CTNND1, LRRC8E, PEX5, EPHB4, AMIGO3, TRAM1L1, ELF2, ASF1A, MBTD1, FCRL1, OR2T8, PLXNA3,
CCDC144A, FAM181B, PIGY, DPY19L2, C12orf56, GABRD, COQ6, COX19, THAP6, DARS2, PABPC3, ATP2C2, GPR149, XXYLT1, MRPL22, ACSL3, JCHAIN, CAMLG, CYGB, GADD45GIP1, TPD52L2, VPS29, GOLM1, MIMS1, RAB3GAP2,
MC2R, KRT18, TIMM17B, LTA4H, TUBA3C, KLK6, MIIP, SUSD4, TMEM126B, CIRBP, TRAF2, TAF4, OR9A2, CD2BP2, SLC25A35, EED, HTR1A, SNX15, SAMD14, MRPL19, UVRAG, SUCLG2, ADM5, TMEM41B, STAG2,
CABIN1, OXLD1, WNT5B, FAAP20, UQCC4, TACR1, C1QB, GOLGA3, SLC39A11, ZYX, C6orf163, SPATA45, WAC, OR1L1, GATB, TEKTL1, NSMCE4A, TCP11, GGN, TMEM178B, DHX30, PPFIA2, KLK14, PLA2G4F, NME2,
UXS1, CIMAP1B, CLEC3B, BICDL2, CDC42EP5, UQCR10, DESI1, ZNF34, LGALS9C, MCF2L, MORF4L1, CDK5R2, NDUFAF3, SLFN14

Link: https://depmap.org/portal/cell_line/ACH-000047
